Gene list: Mental Handicap
Species: Homo sapiens
Database: Harmonizome dataset DisGeNET Gene-Disease Associations
Link: https://www.disgenet.org/browser/0/1/0/C1306341
Set type: disease
Association: gene-disease associations curated from genetic association studies
Measurement: genetic association by data aggregation from genome-wide association and other genetic association studies

Genes (23):
APOE, AQP7, BDNF, CA2, CHL1, CHRD, CNNM2, CSF1R, DLG4, DYRK1A, FMR1, GABARAP, GBA2, GPS2, GSC, HRAS, MECP2, NSD1, PAK3, PHF6, SMS, SPG11, VCX
